Organism: Mus musculus
Source: Enrichr library MGI Mammalian Phenotype Level 4 2024
Set type: genes associated with a phenotype
Resource: http://www.informatics.jax.org/

Genes (14):
Bace2, Bloc1s6, Edn3, Fig4, Gpr143, Hps4, Kit, Lyst, Myo5a, Pmel, Rab38, Slc24a5, Tyr, Vps33a

Gene list: Abnormal Melanosome Morphology MP:0005075
